microRNA set: positive regulation of DNA ligation
Species: Homo sapiens
Database: miEAA, miRPathDB GO Biological process mature

microRNAs (3):
hsa-miR-142-3p hsa-miR-193b-3p hsa-miR-34a-5p
